plasma cell, palatine tonsil
Homo sapiens, Human Reference Atlas ASCT+B tables

Located in: diffuse lymphoid tissue; tonsil secondary follicle; germinal center; tonsil germinal center
Organ: palatine tonsil

Protein markers (5):
- PECAM1 (platelet and endothelial cell adhesion molecule 1)
- CD79A (CD79a molecule)
- SDC1 (syndecan 1)
- CD27 (CD27 molecule)
- Plasma Cell
